surfactant secretion
Mus musculus, Gene Ontology annotations

The regulated release of surfactant by a cell or tissue.

Identifier: GO:0160069
Parent terms: is a secretion; part of surfactant homeostasis
Aspect: biological process
Evidence codes: IEA electronic annotation; IMP mutant phenotype; ISO sequence orthology

Genes annotated directly (4):
- Nsf (N-ethylmaleimide sensitive fusion protein): involved in, ISO
- Ptger2 (prostaglandin E receptor 2 (subtype EP2)): involved in, ISO; IEA
- Tmem63a (transmembrane protein 63a): involved in, IMP PMID:38127458
- Tmem63b (transmembrane protein 63b): involved in, IMP PMID:38127458
